Organism: Dictyostelium discoideum
Source: Gene Ontology annotations
Aspect: biological process
Evidence codes: IBA biological aspect of ancestor; IEA electronic annotation

Genes annotated directly (2):
- DDB_G0269460 (hypothetical protein): involved in, IEA
- pcf11 (ENTH domain-containing protein): involved in, IEA

Genes annotated directly: involved in, IBA (9):
DDB_G0274399 DDB_G0268914 DDB_G0268924 DDB_G0268662 DDB_G0285243 rpb1 DDB_G0289529 DDB_G0268660 DDB_G0272871

GO term: termination of RNA polymerase II transcription
A transcription termination process that completes the production of a primary RNA polymerase II transcript.
Identifier: GO:0006369
Synonyms: RNA 3'-end formation by RNA polymerase II; RNA polymerase II transcription termination; transcription termination from Pol II promoter; transcription termination from RNA polymerase II promoter
Parent terms: is a DNA-templated transcription termination; part of transcription by RNA polymerase II
Child terms with annotated genes: termination of RNA polymerase II transcription, poly(A)-coupled (2)
